# BRF2 (BRF2 general transcription factor IIIB subunit)

Organism: Homo sapiens
Source: ChEA3 tissue library, liver
Content: genes co-expressed with the factor in samples of this tissue

Co-expressed genes (300):
SPRR2D, ROBO3, PANX3, DMP1, CDRT15P2, ISM1, CACNA1I, PCSK2, AC072052.7, MEPE, KRTAP6-2, IBSP, TMSB4XP8, OR7E154P, RP11-304F15.5, LORICRIN, RP11-124G5.2, RASL11B, KLKP1, LAMP5, ARHGAP1, RP11-627D16.2, SPOCK3, BNIP3P41, SPRR2C,
CCNQP3, CTD-2367A17.1, PTX4, COL11A2, CIMIP2B, LIPI, AC000041.10, LEF1, CHSY1, RIPPLY2, ALX4, CELF3, RP11-973N13.5, GABRA4, KLK2, SOST, UBTFL8, RP11-375A20.1, CH17-164J11.1, CYP4F34P, SMAD6, WFIKKN2, CLEC4GP1, AC016727.3, ELN,
ATG13, INSC, FIBIN, SP7, MUCL1, PGM5, KLK15, VSIG8, RP11-458I4.2, CADPS, AC013403.13, ANTXR1, CD8B2, GEM, RP11-216M21.4, APCDD1, CYTH3, OPN1LW, RP11-330M2.3, LRRC3B, CNR1, HMGN1P13, CTNNA2, AC098831.4, OGN,
DCHS2, RIIAD1, CYP4F35P, RP1-140J1.4, RAB28P1, OR7E157P, DDX24, ATP5PBP5, CTD-2224J9.4, GABRA1, RP11-788A1.1, BRINP1, AC005363.9, RP11-413E1.2, RPS26P2, FGF20, TXLNB, CDRT15L2, SLC7A8, LRRTM1, CTD-2651B20.2, C1QTNF7, CTD-3074O7.7, SGCG, RRAGC,
PHF1, WBP1LP7, CREB3L1, ASTN1, LAMC3, RP11-335L23.2, ATF4, RP11-54D18.2, RP11-216P6.2, RXFP3, CFAP144, TWIST1, COX5BP7, DEPP1, SYNDIG1, ASPN, RP11-261B23.1, UAP1L1, RP11-19N8.3, ASCL5, BCL2L2, RP11-168A11.4, ATN1, MAN1B1, PHF21A,
ECEL1, ABR, FAM90A20, PDZRN3, LIX1, ALDH1A3, LHFPL1, OR7E136P, LRP4, PLPP1, ETV5, MXRA8, CCDC178, ZBTB7C, SMARCE1P5, MMP20, TMEM132C, BSNDP2, GRID2IP, PCDHB15, DPPA3P1, DAZ4, ABCC8, OBP2B, SDHDP6,
PNOC, IFITM5, RP11-597M17.3, C11orf96, RP11-507J18.1, WIF1, RP11-374M1.9, TSPAN5, ZNF12, LL0XNC01-16G2.1, SPRY1, IGHV3-29, DSPP, MAP6, TMEM119, RP11-1037D22.1, KCNH5, RP11-290D2.5, PAFAH1B1, LYZL2, LRRC4C, OR10H5, AC015922.7, SF3A3, GAPDHP48,
DKK2, CSNK1E, LRRC10B, GLI1, MSANTD2, NR2E1, EIF3L, FGF22, STMN4, RFTN2, JAM2, ABCD1P3, RP11-887P2.3, CSMD2, FNDC1, FAM90A11, EXT2, ADARB1, TMEM184B, EXOSC3P2, RP11-211N8.6, GRM3, VIT, KDM4E, ATP6V1G2,
SLC39A13, RP11-187C18.3, COPS8P2, KRTAP6-3, LRRC74A, NXPH3, RAC1, ECEL1P1, PTPDC1, GPC4, CHST1, AMD1P1, FAM27B, NKX6-1, RP4-614C10.1, RP11-111F16.2, ST8SIA2, EVA1B, RP11-479A21.1, RP11-8L8.1, CD8B, RP11-137L10.5, RP5-1115A15.2, YWHAE, C2CD2,
EFCAB7, HIC1, HTR1F, AC074141.1, KHDRBS3, LELP1, RP11-4K3__A.3, ATP6V1C1, PI4KB, CDC37, ASH2L, RP11-1315F8.2, IRAG1, PABPC4L, RP11-611L7.2, HNRNPA1P16, OSCP1, SPMIP5, TMEFF2, TARS3, ENTREP1, HRC, MPZL1, TMEM240, NXN,
TAF9P3, TG, RPL12P30, RASL12, CBX6, LRRC23, ZNF77, METTL16, GXYLT1P2, MYH7B, KCNIP4, RP11-803B1.3, MMP23A, SMCO2, S100A1, COL15A1, AZIN2, UCP3, PRSS56, IST1, IQCK, CNPY4, CKMT2, RBFOX1, RBFOX2,
RP3-389A20.5, CALN1, AC007560.1, TMEM203, NTMT2, PPP3CB, IGFBP7, GDF1, ECRG4, MAP3K7, OXCT2P1, DPF2, SOX8, ABCA11P, LCA5, UNC5C, CDK15, KLK3, THRAP3, NFYC, RIMS3, AC079781.7, JHY, STK32A, SCARA5
